GO term: L-lactate dehydrogenase (cytochrome) activity
Species: Aspergillus nidulans FGSC A4
Database: Gene Ontology annotations
Description: Catalysis of the reaction: (S)-lactate + 2 [Fe(III)cytochrome c] = 2 [Fe(II)cytochrome c] + 2 H+ + pyruvate.
Identifier: GO:0004460
Parent terms: is a oxidoreductase activity, acting on the CH-OH group of donors, cytochrome as acceptor; is a L-lactate dehydrogenase activity
Aspect: molecular function
Evidence codes: IBA biological aspect of ancestor; IEA electronic annotation

Genes annotated directly (1):
- ANIA_03901 (L-lactate dehydrogenase (cytochrome)): enables, IBA; IEA

Genes annotated directly: enables, IEA (4):
ANIA_07984, ANIA_04424, ANIA_02590, ANIA_05146
